GO term: neuromuscular synaptic transmission
Species: Gallus gallus
Database: Gene Ontology annotations
Description: The process of synaptic transmission from a neuron to a muscle, across a synapse.
Identifier: GO:0007274
Parent terms: is a chemical synaptic transmission
Child terms with annotated genes: synaptic transmission involved in micturition (2)
Aspect: biological process
Evidence codes: IBA biological aspect of ancestor; IEA electronic annotation

Genes annotated directly (2):
- LOC107050760: involved in, IEA
- VPS54 (VPS54 subunit of GARP complex): involved in, IEA

Genes annotated directly: involved in, IBA (11):
CHAT CHRNA1 CHRNA2 CHRNA3 CHRNA4 CHRNA5 CHRNA6 CHRNB3 FCHSD1 FCHSD2 SLC5A7

Further genes annotated to more specific terms (1):
CHRNB4
